# Spinocerebellar ataxia type 8

Organism: Homo sapiens
Source: Orphanet rare diseases and associated genes

Spinocerebellar ataxia type 8 (SCA8) is a subtype of type I autosomal dominant cerebellar ataxia (ADCA type I) characterized by cerebellar ataxia and cognitive dysfunction in almost three quarters of patients and pyramidal and sensory signs in approximately a third of patients.

Associated genes (2):
- ATXN8 (ataxin 8): disease-causing germline mutation(s)
- ATXN8OS (ATXN8 opposite strand lncRNA): disease-causing germline mutation(s)

Identifier: ORPHA:98760
Parent terms: is a Autosomal dominant cerebellar ataxia type I
